# skeletal system development

Organism: Sus scrofa
Source: Gene Ontology annotations
Aspect: biological process
Evidence codes: IBA biological aspect of ancestor; IEA electronic annotation; ISS sequence or structural similarity

The process whose specific outcome is the progression of the skeleton over time, from its formation to the mature structure. The skeleton is the bony framework of the body in vertebrates (endoskeleton) or the hard outer envelope of insects (exoskeleton or dermoskeleton).

Genes annotated directly (3):
- MMP14 (matrix metallopeptidase 14): involved in, IBA; IEA
- SOX9 (SRY-box transcription factor 9): involved in, IEA; ISS
- PKDCC (protein kinase domain containing, cytoplasmic): involved in, IBA; IEA

Genes annotated directly: involved in, IBA (13):
ACAN, BPNT2, HAPLN3, COL18A1, BCAN, HAPLN2, COL1A2, HAPLN1, HAPLN4, PAX1, MMP16, NCAN, COL27A1

Genes annotated directly: involved in, IEA (11):
- MATN3 (matrilin 3)
- NOG (noggin)
- BMP7 (bone morphogenetic protein 7)
- COL1A1 (collagen type I alpha 1 chain)
- TRPS1 (transcriptional repressor GATA binding 1)
- DLL3 (delta like canonical Notch ligand 3)
- NKX3-2 (NK3 homeobox 2)
- GDF3 (growth differentiation factor 3)
- IHH (Indian hedgehog signaling molecule)
- CHD7 (chromodomain helicase DNA binding protein 7)
- FBN1 (fibrillin 1)

Further genes annotated to more specific terms (138):
- PDGFRA (platelet derived growth factor receptor alpha)
- LTF (lactotransferrin)
- DDRGK1 (DDRGK domain containing 1)
- CCN3 (cellular communication network factor 3)
- SULF2 (sulfatase 2)
- EIF4A3 (eukaryotic translation initiation factor 4A3)
- ZBTB16 (zinc finger and BTB domain containing 16)
- HAND2 (heart and neural crest derivatives expressed 2)
- HOXD3 (homeobox D3)
- HOXC11 (homeobox C11)
- LAMA5 (laminin subunit alpha 5)
- RYR1 (ryanodine receptor 1)
- WNT10B (Wnt family member 10B)
- TBX4 (T-box transcription factor 4)
- CCN4 (cellular communication network factor 4)
- DLX5 (distal-less homeobox 5)
- CTNNB1 (catenin beta 1)
- HOXB3 (homeobox B3)
- LEPR (leptin receptor)
- CYP26B1 (cytochrome P450 family 26 subfamily B member 1)
- NFIA (nuclear factor I A)
- RARG (retinoic acid receptor gamma)
- EVC (EvC ciliary complex subunit 1)
- HOXB9 (homeobox B9)
- COL28A1 (collagen type XXVIII alpha 1 chain)
- CER1 (cerberus 1, DAN family BMP antagonist)
- NFATC2 (nuclear factor of activated T cells 2)
- SOX11 (SRY-box transcription factor 11)
- HOXD11 (homeobox D11)
- PITX2 (paired like homeodomain 2)
- CD44 (CD44 molecule)
- EPYC (epiphycan)
- EDNRA (endothelin receptor type A)
- GATA3 (GATA binding protein 3)
- CCDC154 (coiled-coil domain containing 154)
- HOXA9 (homeobox A9)
- HOXA4 (homeobox A4)
- LRP5 (LDL receptor related protein 5)
- UCMA (upper zone of growth plate and cartilage matrix associated)
- DLX1 (distal-less homeobox 1)
- DEAF1 (DEAF1 transcription factor)
- DYNC2I1 (dynein 2 intermediate chain 1)
- GDF5 (growth differentiation factor 5)
- HOXC9 (homeobox C9)
- P2RX5 (purinergic receptor P2X 5)
- BMP2 (bone morphogenetic protein 2)
- TGFB1 (transforming growth factor beta 1)
- WNT2B (Wnt family member 2B)
- ALX1 (ALX homeobox 1)
- PTPRC (protein tyrosine phosphatase receptor type C)
- DDR2 (discoidin domain receptor tyrosine kinase 2)
- MTHFD1L (methylenetetrahydrofolate dehydrogenase (NADP+ dependent) 1 like)
- NPPC (natriuretic peptide C)
- SNORC (secondary ossification center associated regulator of chondrocyte maturation)
- HMGA2 (high mobility group AT-hook 2)
- COL5A3 (collagen type V alpha 3 chain)
- RBP4 (retinol binding protein 4)
- RUNX3 (RUNX family transcription factor 3)
- PKD1 (polycystin 1, transient receptor potential channel interacting)
- LEP (leptin)
- OSR1 (odd-skipped related transcription factor 1)
- WNT5A (Wnt family member 5A)
- INPPL1 (inositol polyphosphate phosphatase like 1)
- HYAL1 (hyaluronidase 1)
- ATF2 (activating transcription factor 2)
- HOXA1 (homeobox A1)
- DLX2 (distal-less homeobox 2)
- FGFR3 (fibroblast growth factor receptor 3)
- COL5A1 (collagen type V alpha 1 chain)
- HOXA2 (homeobox A2)
- PHOSPHO1 (phosphoethanolamine/phosphocholine phosphatase 1)
- HOXA3 (homeobox A3)
- TWIST1 (twist family bHLH transcription factor 1)
- BMPR1B (bone morphogenetic protein receptor type 1B)
- LHX1 (LIM homeobox 1)
- SFRP4 (secreted frizzled related protein 4)
- ADAMTS12 (ADAM metallopeptidase with thrombospondin type 1 motif 12)
- TIFAB (TIFA inhibitor)
- RB1 (RB transcriptional corepressor 1)
- PLXNB1 (plexin B1)
- OTOR (otoraplin)
- HYAL2 (hyaluronidase 2)
- FGFR2 (fibroblast growth factor receptor 2)
- FBN2 (fibrillin 2)
- SEMA4D (semaphorin 4D)
- HOXD9 (homeobox D9)
- COL11A1 (collagen type XI alpha 1 chain)
- TRIP11 (thyroid hormone receptor interactor 11)
- MMP13 (matrix metallopeptidase 13)
- SULF1 (sulfatase 1)
- LRRC17 (leucine rich repeat containing 17)
- RAB33B (RAB33B, member RAS oncogene family)
- FREM1 (FRAS1 related extracellular matrix 1)
- HES5 (hes family bHLH transcription factor 5)
- ACTN3 (actinin alpha 3)
- IRX5 (iroquois homeobox 5)
- GJA1 (gap junction protein alpha 1)
- RFLNA (refilin A)
- HOXC4 (homeobox C4)
- NFIB (nuclear factor I B)
- NEUROG1 (neurogenin 1)
- SLC10A7 (solute carrier family 10 member 7)
- DLX6 (distal-less homeobox 6)
- SLC26A2 (solute carrier family 26 member 2)
- DLX4 (distal-less homeobox 4)
- IL17F (interleukin 17F)
- IFITM5 (interferon induced transmembrane protein 5)
- RAB23 (RAB23, member RAS oncogene family)
- DLX3 (distal-less homeobox 3)
- SNX19 (sorting nexin 19)
- BGLAP (bone gamma-carboxyglutamate protein)
- WNT11 (Wnt family member 11)
- FGF4 (fibroblast growth factor 4)
- FOXC1 (forkhead box C1)
- RFLNB (refilin B)
- ANKRD11 (ankyrin repeat domain containing 11)
- CREB3L2 (cAMP responsive element binding protein 3 like 2)
- WNT7A (Wnt family member 7A)
- NIPBL (NIPBL cohesin loading factor)
- SBDS (SBDS ribosome maturation factor)
- PPIB (peptidylprolyl isomerase B)
- HOXA11 (homeobox A11)
- SH3PXD2B (SH3 and PX domains 2B)
- BMP6 (bone morphogenetic protein 6)
- HOXD4 (homeobox D4)
- WNT5B (Wnt family member 5B)
- HOXB4 (homeobox B4)
- HHIP (hedgehog interacting protein)
- DSCAML1 (DS cell adhesion molecule like 1)
- WNT1 (Wnt family member 1)
- ADAMTS7 (ADAM metallopeptidase with thrombospondin type 1 motif 7)
- LOC102158609 (phosphoethanolamine/phosphocholine phosphatase)
- NPR2 (natriuretic peptide receptor 2)
- PLS3 (plastin 3)
- VKORC1 (vitamin K epoxide reductase complex subunit 1)
- P3H1 (prolyl 3-hydroxylase 1)
- RHOA (ras homolog family member A)
- MEF2C (myocyte enhancer factor 2C)

Identifier: GO:0001501
Synonyms: skeletal development
Parent terms: is a system development; is a animal gross anatomical part developmental process
Child terms with annotated genes: skeletal system morphogenesis (68); embryonic skeletal system development (46); cartilage development (46); bone development (57)
